# Condensin i (COND-I)

Organism: Drosophila melanogaster
Source: FlyBase gene groups

Members (5):
- glu (gluon)
- barr (barren)
- Cap-G (Chromosome associated protein G)
- Cap-D2 (CAP-D2 condensin subunit)
- SMC2 (Structural maintenance of chromosomes 2)

Identifier: FBgg0000173
Parent terms: subgroup of Condensin (COND)
